# MHC protein binding

Organism: Homo sapiens
Source: Harmonizome dataset GO Molecular Function Annotations 2025
Set type: molecular function
Association: gene-molecular function associations from curated gene annotations
Measurement: association by literature curation

Interacting selectively and non-covalently with major histocompatibility complex molecules; a set of molecules displayed on cell surfaces that are responsible for lymphocyte recognition and antigen presentation. (Gene Ontology, GO_0042287)

Genes (27):
- ATP5F1A (ATP synthase F1 subunit alpha)
- ATP5F1B (ATP synthase F1 subunit beta)
- CD244 (CD244 molecule)
- CD4 (CD4 molecule)
- CD74 (CD74 molecule)
- CD81 (CD81 molecule)
- CD8A (CD8 subunit alpha)
- CD8B (CD8 subunit beta)
- CLEC7A (C-type lectin domain containing 7A)
- COL2A1 (collagen type II alpha 1 chain)
- DERL1 (derlin 1)
- FCRL6 (Fc receptor like 6)
- HLA-E (major histocompatibility complex, class I, E)
- KIR2DS4 (killer cell immunoglobulin like receptor, two Ig domains and short cytoplasmic tail 4 (gene/pseudogene))
- KIR3DL2 (killer cell immunoglobulin like receptor, three Ig domains and long cytoplasmic tail 2)
- LAG3 (lymphocyte activating 3)
- LILRB1 (leukocyte immunoglobulin like receptor B1)
- LILRB2 (leukocyte immunoglobulin like receptor B2)
- MARCHF1 (membrane associated ring-CH-type finger 1)
- MARCHF8 (membrane associated ring-CH-type finger 8)
- PILRA (paired immunoglobin like type 2 receptor alpha)
- PILRB (paired immunoglobin like type 2 receptor beta)
- SEC14L2 (SEC14 like lipid binding 2)
- SEC14L3 (SEC14 like lipid binding 3)
- TAPBP (TAP binding protein)
- TUBB (tubulin beta class I)
- TUBB4B (tubulin beta 4B class IVb)

Link: http://amigo.geneontology.org/amigo/term/GO:0042287
